# aleurone grain membrane

Organism: Arabidopsis thaliana
Source: Gene Ontology annotations
Aspect: cellular component
Evidence codes: IBA biological aspect of ancestor

The lipid bilayer surrounding an aleurone grain.

Genes annotated directly: is active in, IBA (4):
- AGP12 (arabinogalactan protein 12)
- AGP13 (arabinogalactan protein 13)
- AGP14 (arabinogalactan protein 14)
- AGP21 (arabinogalactan protein 21)

Identifier: GO:0032578
Parent terms: is a cytoplasmic vesicle membrane; is a bounding membrane of organelle; part of aleurone grain
